Pip4k2b
Mus musculus, miEAA, miRTarBase mature

microRNAs (2):
- mmu-miR-124-3p
- mmu-miR-324-3p
